# IKZF1 GM12878 HG19

Organism: Homo sapiens
Source: ChEA3, ENCODE ChIP-seq library
Content: genes bound by the factor in one ENCODE ChIP-seq experiment

Putative targets (1842):
TNFSF11, TCL1A, MIR1207, MIR4522, TNIP1, CCDC167, RGS6, FLOT2, IKBKE, ZNF181, CCDC28B, EGOT, TNFRSF17, LRP5, DCAF1, TMSB10, NOXA1, STX7, KLKP1, FRG1, NSRP1, CDK2, HSPA1L, PPP2R5A, CLEC7A,
CCDC124, INTS13, FBXO3, JPH4, CREB3, FZD1, AP1S3, SMG7-AS1, PTTG1IP, MTF2, FCER2, FCRL2, ACER2, MIR1238, HMSD, RASA1, RABGAP1L, STIMATE, LILRB1, CMC1, CERT1, MIR4687, CFLAR, RELA, XIAP,
TSNAX, UTP6, ZNF460, CLOCK, TULP4, HLX, ZFP36L1, MIR148A, GON4L, AP1S2, PMEL, LHFPL2, RTL3, MIR4471, IFITM1, TUBA4A, ABCD2, RO60, SEMA6B, RBMS3, SPART-AS1, DZANK1, CMTM6, STX6, MPHOSPH9,
MRPL37, MAP2K3, TMEM106A, DSG2, TEFM, ATG16L2, HLA-DRB5, AMZ2, TRIM25, APPL1, OTULIN, MTX3, ARSB, LAMB3, FNBP4, UNC5C, PARM1, VMP1, MYO3B, LILRB4, RAC1, CBY2, PDCD4, ABCA12, FANCF,
MELK, H4C5, TMEM87B, PEX13, ZFP91, ELL3, ILF3, USPL1, CNTNAP1, POGLUT3, KLHL3, ATP5PO, EED, UEVLD, H4C4, BIRC2, RHOH, MARF1, ABCA15P, DYNLT1, ZNF785, NOCT, RTP4, MIR200C, CD37,
NUDT3, INSC, PLEKHA8P1, AGBL5, SMAD7, SSH2, RAB11FIP1, SEMA3C, BIRC3, GHRL, PIGX, KCTD20, TTC9C, IL3RA, VIPR1, ANKRD49, IFIT3, RWDD2B, ZNF292, MAN1A1, RUNX3, TRAF1, RCHY1, CHRNA6, SSR1,
ITGB7, GOLIM4, TNFAIP3, ZNF878, MIR623, LCP2, PKD2, S1PR1, IL4, UPP1, ZNF780A, CNPY3, SLCO5A1, BCL2L2-PABPN1, UTP3, TESPA1, CCDC88A, MAP3K8, CBL, PPME1, NBPF15, DTX4, ANTKMT, PMAIP1, LYST,
GEMIN2, MIR3652, SSTR2, SLFN11, CCDC117, GALM, MIR4505, BLOC1S1, PVT1, USP32, NOM1, CCDC88C, ZNF83, MARCKSL1, ENDOD1, SEPTIN7, WDR81, GRK5, CCDC15, TNFRSF10B, SMG7, CASP4, PLAC8, PARP8, TMEM116,
MTHFD2, NIN, TUT7, PLD1, FEZ1, EBI3, CENPN, ARHGAP21, LAPTM5, RAB4B, CCR7, HIBCH, MIR7-2, CTSZ, MIR4462, MEX3C, MIR21, KRTAP21-3, MFF, NCRUPAR, BMAL2, FOXK2, NEK8, DOK1, PRKCH,
TBC1D4, ARHGAP17, RANBP9, PITPNC1, GOT2, IL27RA, SYNJ2BP, DDX59, GFI1, POLR3E, SLC39A8, MIR589, ZNF490, NKG7, CD244, MIR423, MLLT6, TMIGD1, STRN3, CLIP2, EPM2A, SLC25A32, CD40, HNRNPLL, MIR3190,
IVL, TRIM69, MALT1, MDM2, THG1L, HLA-DQA1, NSD3, EIF2S3, SFT2D3, SIDT2, CSTA, FBXO30, IRF2BP2, PAWR, CCR10, GNG5, KMT2E-AS1, HSP90B1, MAP2K1, KIF2C, AGO2, MT2A, NFKBIA, MIR567, COX6A2,
SYNCRIP, CHRNB3, H4C9, CCDC107, FERMT3, MIR4645, LY75-CD302, DOT1L, PIK3R5, CCNB1IP1, WDTC1, SLX4, FOXJ2, TMEM37, REPIN1, AP4B1, LAT2, PSMA3, INPPL1, YARS1, RAB35, MTMR6, GAL3ST4, CAMK4, ANTXR2,
HVCN1, NETO2, BTN2A3P, ATF5, RNF125, RBM38, HADHB, UBE2E1, ERI2, FCRLA, BST2, OR2T1, SNORA60, RAP1GDS1, H2BC13, HNRNPUL2, PHF20, SLC17A5, BCL2L2, CRTC2, LAP3, CENATAC, IDO1, CEACAM1, GTF3A,
ATAD2B, CCM2, POLG, ADAM17, FRAT2, RLIM, AMT, SLC35F5, EVL, IFIT1, PIP5K1B, MRPL32, BUD13, ITGA4, TLR1, GPR132, CRLF2, MAP1LC3B2, INTS9, IL10RB, PILRA, DOK2, MIRLET7F1, MYCBP2, LY96,
NUDT13, TLR7, CD27, NBPF10, NFKBIE, GPR180, GPAT4, PDIA4, CCDC150, PIK3CA, BAZ2A, SET, KRT10-AS1, POPDC2, PTPN22, MMAA, SCAMP1, DENND4A, RNF169, PNP, ZBED11, TLR5, SMARCA4, ATOSA, TNFSF9,
TCP11L1, MAP3K5, GRAP2, LYPLAL1, RMRP, NPHP4, PARP15, ZCCHC8, RFX5, SPRY2, RIGI, RBM47, HCST, INVS, SGPP2, MPEG1, MPPE1, ADAM10, SOAT2, SNORD113-7, MYL12B, BTF3L4, RBM26, BIN2, NAB2,
RFC2, PRR11, CD200R1, HSH2D, H2AC12, MIR4322, ACP2, PGM2, ADA, MIR365A, STAT4, REV3L, SEC24D, AHR, ZNF217, BAZ1A, NIPA1, ARHGAP11B, TSC22D4, NUP62, RSPRY1, GALNT3, SS18, PIGV, FURIN,
PNPLA1, WBP4, FBXO17, H4C16, NAA50, PPCDC, SLC30A7, PRPF19, PCGF2, NDUFC1, TRPV2, NUP205, LRRC3C, DRAM2, CNOT12, SERF2, FCRL5, ESR1, E2F6, SPN, MIR4278, CFLAR-AS1, SYPL1, GPR15, AMZ2P1,
TENT4B, SPPL3, NFKB1, VCF1, PRORP, FCAMR, APOL6, LIPH, NR1D2, KIF15, EIF4ENIF1, TICAM1, PLAUR, ASPN, ZNF33A, SYTL3, SH3BP5, BACH1, ASXL1, SPATS2, MRPL14, P2RY10, CCL22, ZNF710, AIFM1,
PRKCD, SLC1A1, ZBED5, WSB2, DUSP2, POLI, EIF2AK4, STX11, N4BP2L2, RGS21, AIM2, IDH1, ALOX12P2, IRF5, MIR3150A, TRA2A, POLK, UBL3, GNAI3, SNORA12, FH, SSBP2, H2AC11, CDK6, RBPJ,
MMP9, TRAPPC2, GPR171, H3C10, LRP12, TP63, GPR108, PLAAT2, MIR3150B, ITGB8, IL12RB1, C2CD3, HAUS1, TMEM167B, PARP9, NQO1, TM9SF2, PANK2, WDR44, PLA1A, PPP2R2A, SLAMF8, EXTL2, B3GNT2, GSTP1,
ZNF219, MPRIP, PTRH2, COX20, TMBIM1, IL23A, TDRD3, PIERCE2, TNIK, SAA2, GADD45B, MRPL46, BAZ2B, NDE1, NSUN3, MYL12A, SEPHS1, NKAPP1, CD74, ERCC1, PHF23, ACTR3, NAPSA, MIR155, ATP11C,
B4GALT6, MGST3, DCAF13, GPCPD1, SP140, CD164, TRIM38, NRM, STAMBP, LCOR, DDI2, H2BC9, BTBD10, MIR181A2HG, ANO6, TRMT6, JCHAIN, ZMIZ2, FYTTD1, SEH1L, TTI2, THAP6, IKBIP, MAGEF1, ZBP1,
SLC25A30, LRP6, GIMAP6, NF1, MIR4708, TAB2, BEND6, IL4I1, MKLN1, ID2, ACY3, AP3B1, KCNQ5, DDR2, ANXA1, ARHGAP25, IKZF2, LRRK1, DYTN, STXBP5, SIK3, CD5L, LINC00173, POGZ, LCP1,
TNFSF4, SLFN13, AIDA, SLC25A13, ARHGAP31, SLC25A23, NEK7, OST4, MYO9B, AICDA, MIR3945, TNFSF15, PEA15, PISD, PRDM1, ZC3H12C, IL7, RSBN1L, CD19, MIR4734, RAB43, FDX1, CDC42EP4, LY75, TPRA1,
GALNT7, SLC10A7, EHBP1L1, IPCEF1, DAPP1, TRIM5, NUDT15, LCK, KCNN3, ZNF366, ERN1, CYB5R2, AFF3, MYO1E, MYNN, LZTS2, DPP9, NRON, FSD2, NR3C1, WDR74, ARHGAP42, IQCB1, PRDM10-DT, HNRNPUL1,
LRRCC1, TIFA, DGAT2L6, PRKD3, TAPBPL, TRAF4, PSMB8, FPGS, DEDD, AMPD2, KAT2B, MCL1, CD63, LINC-PINT, APPBP2, SNORD22, MAP3K9, SLC15A3, RPPH1, AARSD1, NCF2, PALMD, ARL8B, ATAD2, TPR,
IWS1, IL18RAP, VOPP1, GEMIN8, ZNF627, PLK4, MIR196A1, QPCTL, TMEM231, MIR24-2, CD160, ITGB2, NDC1, ERP44, BTLA, MIR3529, METTL21A, MIR4724, IL7R, SNX10, RASGRP4, FAM184A, HAVCR2, RMI1, PUS10,
SWAP70, SEC11C, TMEM219, BCAT1, VNN2, RUBCNL, SLC31A1, FNDC3B, CDK17, FAM162A, MC1R, NCALD, PPM1J, NDFIP2, LAMP3, ZNF713, HEG1, SNORA71E, PCYT1A, ZNF791, SERPINE1, ZNF101, CD68, CCNH, U2AF1,
ZC2HC1A, RB1, MORC3, UMODL1, ATF3, MSGN1, DNASE2, HORMAD2, MAML2, BMF, SNX29, SAT1, CYTOR, DNAJC5, USP15, ACAP1, CD84, MIR3202-2, PIP4K2B, PSIP1, KCNAB2, RYBP, SNTB2, SUB1, HMHB1,
H2AC20, RAB4B-EGLN2, FBXO46, ANXA6, CTTNBP2NL, RAB38, MIS18BP1, HARS1, NAGA, CEP170, POLD4, ZNF652, TLE4, SDSL, GTF2E2, TMEM35B, SLC7A7, RABIF, QSOX1, RPS29, CD69, KCNA2, YEATS2, USP18, PREX1,
ARHGAP11A, CGAS, EPB41L2, ZSCAN31, VTRNA1-2, DGKH, MIR3975, INPP5F, TSNAX-DISC1, TMEM156, RB1CC1, BLK, PMFBP1, H3C7, RNF168, MGAT5, SMG9, OR2AK2, MIRLET7I, NMI, H2BC5, CAV2, POFUT3, EFNA5, E2F5,
DENND2D, UBXN11, DOCK7, ZBTB32, TMX1, SLC9D1, GLRX, ZNF136, CPEB2, RPS27L, TRIB1, LSR, TSPOAP1, ADARB2, VAMP5, SUPT16H, NCK2, P2RY8, LIPN, MLKL, TARS1, ABCB4, INSIG2, USP54, CHEK1,
MIR23A, TRIM14, MIR4530, FBXO5, NCEH1, SHOC2, CCL4, AP2S1, PLEKHA1, ATP13A2, SLC44A1, EPHB1, PSME3IP1, ZBTB37, STING1, FKBP15, MRPL1, RAP1A, RUNDC1, UBE2W, ST6GALNAC3, POU2AF1, HSDL2, RTN4, TACSTD2,
CYS1, SLAMF7, MTMR14, SCAF4, DOCK10, SUSD3, SEMA4A, ZFP69B, TRIM47, CUEDC1, MZB1, FAM111A, TYW3, MPZL3, CLDN1, BATF3, ATP6V0A1, PPP1R16B, CYB5R5, IER3, SMARCC2, HMGB1, FAM24B, CTSS, ENO4,
AFF1, CSTF3, MAP3K1, PTPN12, USF1, PPM1M, TRAPPC3, CA13, CTNNAL1, EMP3, NIBAN1, CEP135, PSMA6, TNFRSF10A, RASGRP1, KIFAP3, MIR620, SAV1, PARP4, F11R, PDXDC2P, SPRY4, MGAT2, HACD4, GPR55,
CXCR3, USP12, MACC1, GADD45A, SRGN, RNF213, ARHGEF1, PTMS, PSD4, PTK2, TRIM13, ASH1L, SLC7A6, DCAF8, IL1RN, MIR548C, GBE1, NIBAN3, DLGAP1, GORASP1, KIAA0040, MIR3142, CAMSAP2, SEPTIN11, PRDM10,
NECTIN1, ESCO2, TMCO4, PRP4K, SNORD99, RALBP1, MIR628, ABI2, GPD2, LSP1, CHMP7, NUP35, ADAT3, FLNA, CIITA, PICALM, JAK2, SH3RF1, UPF3B, VASP, ZFAND3, ZFAT-AS1, AMACR, LEKR1, DENND1A,
ZBTB4, SPAST, TBC1D22A, FCHSD2, SPRED1, CASP10, FANCL, NBN, TPD52, USP53, PLA2G6, RABEP1, MAK, RUSC1-AS1, ZSWIM4, CREB1, MIR155HG, MKKS, OXTR, NEDD9, ZMYND8, RIC8B, POLR2A, ZEB1, SOWAHC,
ELK3, ARHGAP15, IFI16, TMEM123, ORAI3, PHF19, FER, PIK3R3, KAZN, ASB2, TFB1M, CBLL1, UVRAG, ERO1B, RNU11, CLDN12, LPXN, PIK3C2B, PLSCR1, MCM8, CCL15, EEF1A1, RDX, NAA15, TRIP10,
IFIH1, SBK1, VIM, UBQLN4, CYBB, MIR1537, CAMK2D, ZNF223, FKBP14, CCDC6, DPH5, IRAG2, MIR766, SLC25A45, MLLT10P1, CSK, EVI2A, ILF2, ORC2, F2RL3, HNRNPUL2-BSCL2, PLEK, BATF, SCIMP, SPAG7,
MRE11, SIGLEC10, ZNF230, EIF4G3, FGFR1OP2, MORF4L2, LIN52, TTC21A, ACTRT3, SLC26A4, ANXA4, SLC25A28, TRAF3IP3, ARFGEF2, BLVRA, TLR6, DEGS1, PPP1R9B, STK38, SLC35H1, ATL1, IL15RA, GAS5, PLEKHA2, RPRD2,
MX2, HNRNPK, EAF2, PCSK7, ARID5A, ZBTB17, DHFR2, CCR5, SLC35F2, TNFRSF10C, MATCAP2, PSEN1, H2BC21, APBB1IP, RAB11A, QSER1, CXCR4, BRI3BP, PLS1, WDR89, ARHGEF2, OSBPL11, TFAM, IL10RA, SNORA37,
NCAPH, ISG20, AKR1B15, ASAP1, SIGLEC15, CARMIL1, SHF, PMVK, SUCLG2, ATP2C1, NLRP3, CCND2, DCLRE1A, SHQ1, CALR, TMEM63A, CCDC141, PRR14L, IL22RA2, MLLT3, IPO7, ITGAV, MIR3202-1, OAS2, AVEN,
LMNB1, MUC17, CD274, DDX6, BARD1, CCPG1, B4GALT5, NAMPT, PI4KB, LRRC43, CERK, TTYH2, N4BP2L1, SLC2A4, KIF20A, NFATC3, HMBOX1, ZNF775, VPS13B, NCOA3, STAB2, ARID4B, POFUT1, PFN1, CLECL1,
PIK3IP1, ATP5F1A, ROCK2, TMEM14C, RAB10, HTR2B, RNASE6, EPSTI1, AKAP13, BTN2A1, LY9, FRK, CASK, DPY19L4, SDCBP, CA11, DCLRE1B, RAD23A, UBL7, LRCH1, HSBP1L1, OAS1, TMOD1, BCL2A1, HIVEP1,
PTPN1, NAPEPLD, TIPE2, ARL6IP5, RCSD1, RPL36AL, DYNLT4, LAMC1, DLGAP1-AS1, ZBTB7B, DCLRE1C, SKIL, HNRNPC, GIMAP8, FGD2, PPAN-P2RY11, HERC6, MEOX1, GPX1, WWTR1-AS1, RFX1, PPP1R8, CDK14, TMBIM4, RAB12,
GK, ARHGEF12, LUZP6, HMGN4, RNF121, PIK3R6, ESAM, PIK3CG, SNX3, PDCD1LG2, RASA2, SNORD74, UPF2, TMEM63B, POLR3F, FGR, MIR3191, CLASP1, H2BC12, MAP4K1, PARP2, GAS2L3, MS4A7, GCNT1, CDCA7,
NUCKS1, CD70, KDM3A, LASP1, ELOVL6, MIR1538, WDFY4, MIR612, PKM, GRK3, PARP14, PIK3AP1, BHLHE40, ERLIN2, PEX5L, H4C12, SYMPK, ZBTB21, GLS, TNFRSF8, HADHA, ESYT1, RERE, PPP6R1, ANKRD17,
NSMAF, GSTO1, BRWD1, CRTAP, SCLY, STIMATE-MUSTN1, CABLES1, EDN1, A4GALT, CNOT6L, NAPSB, PAK2, CHD4, SP110, GPR65, CMAHP, IL15, APOBEC4, DPAGT1, SUGT1, MIR3184, MTMR4, ITGAL, ATP6V1A, IL21R,
ICAM1, BRD8, DMTF1, KTI12, MIR1245A, MYB, EDA2R, MSL2, FOXA3, MSC, PA2G4, ROCK1P1, RELL1, IER5, OGFRL1, CTC1, H2BC14, RNF43, FRMPD2, NADK, SAMHD1, EXOSC9, MPV17L2, MRPL44, CDC42SE2,
LRRK2, GABPB1-IT1, ARHGAP18, SLC39A13, MCOLN2, FGF2, YWHAEP7, PSMC3IP, CDKN1A, SEPTIN9, ZNF267, TBC1D22B, AAK1, IDH3A, ATP11A, CD101, UCHL5, ADAMTS6, TOB1, PMCH, CHST7, KDSR, KATNAL1, CREBL2, ITPR1,
NT5C2, AKR1D1, TRAF3IP2-AS1, PXT1, RGS16, RILPL2, SACM1L, GIMAP2, MIR22HG, ANKRD40, SLC27A2, IMPA1, APOBEC3B, PPM1D, GOLM2, FOXN2, EGFEM1P, NUP210, RAB29, PTP4A2, FTH1, KLHL6, FUT4, APOBEC3H, TRAF6,
BID, PGAP1, MB21D2, CEP19, ADCY3, TPD52L2, PFAS, SLC9C1, SKA2, CREB3L4, SLC30A6, AURKB, CBLB, PRKD2, SPG21, CES1, LINC00265, MIR4493, ART3, LHFPL1, CFAP97, STAU1, SETBP1, MYO1D, SLC9A9,
GIPR, CTSC, MIR3613, CD48, CHRNA1, HAUS8, SRCAP, BLCAP, FCSK, ALCAM, SLAMF1, FAAH2, SLC25A11, SNX16, CEPT1, CCDC7, ALDH6A1, SERPINB9P1, SHTN1, MCC, HELLS, MIR621, PTGER4, SPAG9, DGKA,
CARD11, UXS1, TRIM22, TRIP12, NAB1, CRIM1, MIR4285, NCOR2, DSTYK, ZEB1-AS1, HARS2, VAV1, SYT11, IL32, BBC3, HIVEP2, TFCP2, MAPK8, RPL24, HEPH, BTBD19, TNFSF13B, PFKFB3, PNRC2, AKIRIN1,
CD52, GPR18, POGLUT1, TMSB4X, TTC21B, CTNND1, SYNJ2BP-COX16, TEP1, ZFYVE26, TBC1D5, ZBTB43, USP3, TNFRSF11B, DARS2, DUSP16, EEF2, PTPRG, ACTN4, DNASE1L3, H2AC21, NUDT9, BSG, PTPN13, TMC8, CKAP2,
CD53, SPATA12, CPNE8, ARB2BP, VHL, VAV3, TBC1D9, TTYH3, ZNF700, XRCC1, STIM1, GUSB, CD59, ZCCHC10, CCDC14, MINDY2, FIGNL1, MIX23, UCK2, CCNL1, OSTF1, ZFP91-CNTF, OFD1, SIRT1, NCKIPSD,
MIR4513, ZNF20, MIR4270, TLCD1, SERINC5, BUB1, RICTOR, TUBA4B, TNFRSF1A, LRRC8C-DT, CD58, GNPAT, TBC1D10C, P4HA1, BROX, LINC00339, ANKRD30BL, GYPC, RNASEL, DCUN1D2, XBP1, TLN1, ZNF678, FLI1, H2BC8,
SEPTIN10, MIR146A, LAMTOR2, MIR548H4, MIRLET7A1, GRK2, KIAA1143, MFSD2A, MIR3143, TSPAN12, LRP10, EVC, NFAT5, RPL39, HEATR1, STAU2, L3MBTL4, STX12, STIL, AP4E1, SLC12A6, CDH17, CAPN14, SNX20, TASOR,
MSN, ANGPTL6, MIR4437, PRKCE, WTAP, NR1I2, ALOXE3, SFT2D2, MIR4521, TMPRSS13, DDX10, TMEM147, EHD1, SEC22B, GLDC, CITED2, CARD16, CFP, GABPB1, UBR7, H2BC11, MIR27A, WDFY2, PLAGL2, ANKRD22,
CAMK1D, BTBD3, ACSL1, RAD52, APAF1, CD72, CD99P1, DENND1B, BTN2A2, AQP3, FHIP1A, KPNA4, JADE2, SLC10A2, SELL, YBX3, VTRNA1-1, TYMS, STAT2, MYO1G, TPX2, PRKCI, ADORA2A, RABEP2, MTPN,
GPX4, MRPS11, LINC00494, MCUB, BRWD1-AS2, MTA3, DDX60L, MAST3, SAMD10, RAB3GAP1, CLINT1, SIL1, MIR4526, MREG, TMT1A, HACD2, PDLIM5, TCF3, ERP29, XAF1, CCT6A, CHMP5, PTPN11, TMEM109, TP53BP2,
SLC39A1, MALAT1, CTR9, NOD2, MIR4736, TXNDC12, LRFN4, RNF122, RNF19A, RNU4ATAC, CTDSP2, GBP4, TEX264, PPP6R3, SLC1A5, PLXNB2, SCAMP4, SLC11A2, TESC, LITAF, GTF2I, ITGB1, PSMD3, CORO1C, CYP4V2,
ATE1, BTF3, GCSAM, NUP85, TBC1D1, ZFR, IKZF3, GBP6, CD79A, BHLHE22, NSUN4, RASA3, PPAN, DCAF12, TREML2, STK38L, TLNRD1, PLA2G4C, DENND2B, WASL, MAP4K5, M6PR, ZNF799, BRWD3, IGF2BP3,
MTHFD1L, ERBIN, HAAO, PBXIP1, ADSL, TXLNB, MIR128-1, ADPRH, EPS15, TNFSF14, PPP2R3C, NCF4, FAM111B, CD47, PTPRCAP, FOXM1, MIR484, BBX, CRYZ, TNFRSF10D, SLC2A5, ENC1, SPIB, GAPDH, H2AC13,
CUX1, CPOX, H4C8, TMEM277P, JARID2, SIRPG, LOXL3, RAP2B, ARID3B, DNAI2, CEP68, NEAT1, NUP155, TRMT11, IL6ST, WSB1, MCCC1, ZNF100, CCSER2, ETV6, TICAM2, VTRNA1-3, ZNF462, DNAJC3, H2AC8,
IL27, ACSM5, IL11RA, ARRB2, FILIP1, SENP7, IL12A, HIPK1, NR1H3, RXFP4, SLC1A4, DHX15, B3GNT7, CD300A, PIKFYVE, MYLK-AS1, TYROBP, PGAP6, MIR4797, MIR548Z, MYH9, LCORL, PSMA2, CEP350, INO80D,
NSMCE3, BBIP1, CENPL, MIR1260B, DSCR9, HBS1L, RPL19P12, SECISBP2, CDC50A, RAB8B, ERCC6L2-AS1, ZPBP2, CLEC17A, SELPLG, BAG1, LPGAT1, IL23R, NFKBIZ, LY86, PKN2, ARPC2, ARL5B, RGS1, TBX6, DARS1,
ATP2B4, PLPP3, PRKCB, PCF11, OR5B21, RNF167, MYOF, SAA2-SAA4, CDC23, ST3GAL3, SNX5, ETV3, LIX1L, DENND3, DTX3L, DDX3X, SASH3, FANK1, LRRC8C, NABP2, OASL, TNFRSF13B, MAB21L3, ARHGAP24, MBOAT1,
RFFL, RUBCN, LINC00309, CAVIN3, MVB12A, EMB, CD200, ATP1A1-AS1, PPFIBP2, SART3, ZC3H12D, LINC01816, TMEM217, IFNAR1, ICAM2, BRCA2, RNF11, APOBR, GPR84, BLNK, GPR183, CAMP, LINC00921, DOC2GP, PLEKHA8,
PTGIR, CTDSPL2, FYN, PGM2L1, CCR1, EPC2, CCR9, UGDH, FANCI, SMG1, GGPS1, SIRPB1, AKIP1, MIR1204, TRPV3, SRBD1, PRLR, CDKN2B-AS1, LINC00324, KMT2E, CD22, TPP1, TACC1, ETFB, ZBTB6,
SFRP4, RAB30, EBF1, PSPH, H2AC14, DENND5A, MIR1245B, NHLRC2, MARCHF6, CHD9, FCRL4, VDAC3, NPC1, EHD4, ADAM19, SNRPD2, S100PBP, LRRC8D, ARHGAP35, PALM2AKAP2, ST8SIA4, MARCKS, PSMB3, DUSP22, DAP,
GLTP, KSR1, FBXO36, CHD2, ANXA5, REEP5, PTPN6, LSM14A, TRAPPC10, MIR4273, CFL2, KCNA6, MBD2, H3C12, CDKN2A, CCL3, SEPTIN6
